# positive regulation of cell proliferation by VEGF-activated platelet derived growth factor receptor signaling pathway

Organism: Gallus gallus
Source: Gene Ontology annotations
Aspect: biological process
Evidence codes: IEA electronic annotation

The series of molecular signals initiated by vascular endothelial growth factor (VEGF) binding to a platelet-derived growth factor receptor (PDGFR) on the surface of a cell, which activates or increases the frequency, rate or extent of cell proliferation.

Genes annotated directly (1):
- PDGFRB (platelet derived growth factor receptor beta): involved in, IEA

Identifier: GO:0038091
Synonyms: positive regulation of cell proliferation by VEGF-activated platelet derived growth factor receptor signalling pathway; positive regulation of cell proliferation by VEGF/PDGFR signaling pathway
Parent terms: is a positive regulation of cell population proliferation; is a VEGF-activated platelet-derived growth factor receptor signaling pathway
